Gene list: CCNT2 (part 4 of 4)
Species: Homo sapiens
Database: Harmonizome dataset ENCODE Transcription Factor Targets
Description: cyclin T2. The protein encoded by this gene belongs to the highly conserved cyclin family, whose members are characterized by a dramatic periodicity in protein abundance through the cell cycle. Cyclins function as regulators of CDK kinases. Different cyclins exhibit distinct expression and degradation patterns which contribute to the temporal coordination of each mitotic event. This cyclin and its kinase partner CDK9 were found to be subunits of the transcription elongation factor p-TEFb. The p-TEFb complex containing this cyclin was reported to interact with, and act as a negative regulator of human immunodeficiency virus type 1 (HIV-1) Tat protein. A pseudogene of this gene is found on chromosome 1. Alternate splicing results in multiple transcript variants.[provided by RefSeq, Dec 2010] (NCBI Entrez Gene Database, 905)
Link: http://www.ncbi.nlm.nih.gov/gene/905
Set type: transcription factor
Association: target gene-transcription factor associations by binding of transcription factor near transcription start site of gene
Measurement: transcription factor DNA-binding by ChIP-seq

Genes, continued:
KATNBL1, MICOS13, PFKFB1, RPL35, LINC00200, LOC100126784, FBXO28, TMEM70, SMARCAD1, EBF1, MSL3, RAB39A, SDHC, S100Z, COL6A4P1, OBSL1, C1orf174, SPAG16, PIF1, KLHL10, TAOK1, KATNB1, BACH2, LY75, HSPG2,
RRP12, DYRK1B, EIF5, RPRD2, C1orf198, DISC1, SNORA20, PRPF39, AVPR2, FPGT, ADHFE1, STAT5B, TKFC, KCNJ4, MIR181D, HMGCL, PCYOX1, MIR130B, ARHGEF3, RPL30, EIF4EBP2, BRAT1, BKGD, IL4, PEPD,
MRPL30, ISCU, CYB5R4, PRSS12, ABHD17B, MRPL24, GPC1, NANOS1, AKR1A1, RAD51C, SESN3, MCIDAS, PMS2P1, DUS4L, FLJ23867, NDUFAF1, TGDS, MT1X, DDX21, PIGP, LOC100130093, MYB, P4HTM, SCG5, MIR1306,
MNT, CMC1, PPIG, MOCS3, RECQL, PPM1J, CMTR2, ANPEP, FAM20A, MRPL46, GOLIM4, PLCG2, SNORD117, HOXC13, AGL, CBR1, RBCK1, IL15RA, PTPRE, ACSL3, EIF1B, SPIN3, HIPK3, MIR1224, ANKS6,
ECHDC3, DAGLA, GCSAML, RHOBTB3, LIN7B, EIF4ENIF1, SNORA57, AANAT, SKI, CNOT11, LRRC8E, CELSR3, GTF2A2, SRSF5, PRNP, DNAJA1, CLUL1, PMF1, RNF111, PIM1, FKBP14, SLC39A9, PXDC1, COPS5, MEIS2,
ATRIP, CDPF1, NOLC1, PHF19, FBXL15, GPSM2, IL17RA, NADK2, SMU1, RUFY2, BROX, MC5R, PIK3CA, TMEM11, SPTLC1, MELTF, PSMA2, ADAMTS6, PGS1, RAI14, RFK, SNX15, TMEM123, ATP5F1B, FOXO3,
SLC16A9, MYO1D, PCBP2, DUSP3, COX15, PHKA1, SNORD1C, SNORD45C, TMEM94, MIOS, FBXO24, C8orf82, IER2, HNRNPU, C22orf46P, ERICH6, GPR148, NDUFC2, ING3, MARCHF2, PSMD11, BSDC1, MYO18A, TSPOAP1, BTG2,
EMC6, PDCD6, DNAAF8, SHMT1, RIBC1, SLC33A1, HTT, CDS1, HSPB6, EPB41, TGS1, DDX56, ACACA, LYL1, FOXA1, PALMD, CBLN1, C1GALT1C1, C1RL, KIF5A, SETD3, CCDC18, NEAT1, PPP2CB, VPS26C,
MAP7, SNORD12B, CARHSP1, RNF207, EMC1, NAA16, MARCHF6, KLC4, CCDC93, HES3, RNH1, CRLS1, LSM10, PSMA7, MGRN1, KTN1, TERB1, SMNDC1, RNF166, SETD4, GDPGP1, RNF217, RASA3, NDUFA5, MRPL52,
METTL16, RPS7, FAM185A, FOXH1, OSGEPL1, IGSF9, NDUFA7, ICMT, PLBD2, ERMARD, MPHOSPH8, PLEKHA8P1, STN1, RIOK1, RPS6KA5, MIR3143, PACSIN3, TIGD7, THBS1, PRR14, KCTD10, CEP85, NUDCD3, GJC3, ELMO3,
KLHL23, EDEM3, KIF3A, FBXL8, HSD11B1L, MAMDC4, CFAP299, GON4L, OXR1, FYTTD1, PPP2R2A, FAM76A, GIPC1, H2AC16, NUP98, CHORDC1, SLC35B1, TGFBI, ARL8A, SH2D3C, ARPC5, BAIAP2, OXNAD1, COL6A1, MIDN,
LSG1, EEF1D, LCMT1, SLC8A2, RCN2, PGAM1, SLC22A31, SPAST, ABT1, KPTN, GABARAP, SAMTOR, MBOAT4, ADD2, LHB, PTBP1, FLJ37035, C9orf85, RTP3, ELMO2, GSTK1, PPIA, PGAP2, MIR4467, RRP36,
EXOSC7, AP2A1, NAGK, ELAC2, FAM227B, ERCC4, PEX14, HSPA9, PSMC4, GTF2E2, ANKRD13C-DT, MRPS22, PPP1R27, MAP10, CHPF, EIF3G, POFUT2, NARF, C1orf220, PPP1R15A, MIB2, GLUD1, ECE1, TANGO6, CALM3,
PTTG1IP, DUSP13B, STIMATE, EVC2, COQ10B, OGDHL, ADCY6, GRSF1, CPS1, HAT1, PACC1, CCNA2, CISD1, LLGL1, PP12613, HTRA4, BOP1, LINC01011, IQCK, EEF1AKMT2, DHRS11, INTS4, C9orf163, LYPD3, TCF7,
H1-5, QSOX2, GOLM2, CRACR2A, MIR26B, PGAP3, PIGQ, GZF1, DISP2, SDC4, PSRC1, BAZ2B, CFAP298, C8G, MAST3, KEAP1, DLAT, MIR1229, DECR2, NYAP1, PNKD, BPTF, SHISA5, SGSM3, SNUPN,
LDLRAD3, MUCL3, ABHD11, AP1G2, SNORA14B, EVI2B, GARS1, KIF13B, FKBP1A, DDX23, PTGFRN, RBM19, PDIA5, ITGB1BP1, SMYD3, PTPN9, SSR1, CFAP58, POR, FBXL20, MIR1181, ITM2C, IRS2, GOPC, CCDC117,
LGALS1, HSD17B12, APPBP2, CCDC106, LIMD2, XTBD1, CYSRT1, ANKRD63, TSLIG3B, SLC22A13, DFFA, PBXIP1, RCN1, PLAAT3, LRRC14, BRF1, PRDX6, BRD3, CMBL, ABCA5, CDKL1, SLC2A3, LOC100499489, CD83, MAX,
QTRT2, CIT, GNAO1-AS1, HNRNPH1, SRSF2, CASC2, CARD19, ILF2, TMEM277P, TCN2, KYAT1, SRBD1, LOC100131564, OCEL1, SETDB2, GPR17, CFLAR-AS1, ARFIP2, TEP1, FNTB, CHMP3, R3HCC1L, RASL11A, H4C3, ACTG2,
RAD51D, BICRA, SIL1, RAB5IF, SNRNP200, SLC35D1, COMMD9, NECTIN1, GPATCH1, GJD4, H2BC1, ELP2, SOCS7, SNORA52, IFT74, ALG3, SUMO3, P3H3, MKKS, LINC01816, MAFG, RMDN1, INPP5F, NRROS, EFCAB12,
LOC93622, POLD3, EDF1, GRHL1, MEIG1, RNF125, EIF4A3, PANX2, NECTIN2, SF3A1, PEX16, SLC66A2, LRRC3C, TIFA, SMIM10, MOK, TCEAL8, TATDN1, SPSB2, PDGFRB, CREB3, RTN4R, HTR7, DNMT3B, RUFY1,
POLG, NUCB2, MAN1A2, MIR663B, ACOT7, ARHGEF1, HSPD1, RBL1, FIGNL1, VCF1, KIAA1549, NALF2, HS3ST3A1, LCN15, ST20-AS1, NUDT8, FBXO42, SPOPL, EXOC3L4, ATXN1, TAS1R3, BLVRB, SENP7, RPS21, FERRY3,
ADAD2, COX8A, RAB3B, TMEM108, MED30, D2HGDH, ARHGAP5, DNAJC18, ERICH1, PTPRU, RBX1, PARP14, ARL9, PACRG, MIMS1, STAU1, PPIEL, PREB, CACNA1E, IRF6, SOX18, MORN5, MOB3A, RHAG, TMEM198,
MAPDA, SPDYC, KRT8, PSMD6, BAP1, CSRNP1, LRP5, SNX7, PRR18, TBCD, PTRH1, ARFGEF2, ADISSP, B3GNT5, KLHL15, LBH, NR4A3, H4C8, GOT1, PPP4R2, NRBF2, IL6, EXOC2, CELA2B, ARL14EP,
LOC643339, PRMT6, RNF5P1, CTDSPL, PPCS, TM9SF2, SARM1, HTT-AS, FZD8, MAN2B2, RCOR1, PDP2, CRYBG1, ATR, MPC2, DAP, PCDH9, MIEF2, CETN3, TMEM69, MIR22, PRIM1, PIWIL4, OSBPL8, AAMP,
ESF1, OR52B6, NR4A1, BICDL1, SYN1, RAN, COMTD1, PGPEP1, DTX3L, TMEM101, DDX24, PPIB, MAP2K2, POSTN, PLD5, FHOD1, TGOLN2, CCDC28B, KCTD2, TMEM129, ABHD4, MBTD1, KLF14, FTX, SNORD88C,
CREBRF, PGR, MSANTD3, LOC100130950, KATNAL1, PRDX5, RANGAP1, KIFC2, PHRF1, CIBAR2, LOC400958, ENKD1, TGFBRAP1, KAT2B, FOXD2, PTGER2, AKT1S1, COL19A1, P2RY2, FAM43B, MIR3648-1, CTNNB1, DIS3L2, SNX19, PDHB,
RCE1, ARMC10, LPAR5, RTEL1-TNFRSF6B, POC1B-GALNT4, GTF3C4, TAF11, DOCK8-AS1, FBXO21, GALT, SPESP1, STK38L, HCN3, HIC1, DRC1, CPT1C, CNIH1, ARHGAP26, GID8, RPL21P28, ALKBH3, SUCLA2, FAM78A, HSF5, FGF5,
CACFD1, DDX28, DAPK1, AK1, NHLRC4, BLCAP, CGN, CRELD2, CTNNA2, AMZ2, PERP, THAP2, GAS2L1, METTL23, SNHG1, CAVIN1, RNASEH2B, PELI1, GHRL, DPP7, FN3KRP, CNOT6L, FBXW4P1, R3HDM4, MRPL44,
RPF2, SNX4, JCAD, DGAT1, CYREN, MST1R, FAM117A, RNASE4, SAR1A, ERGIC3, ADCY10, MTFR1L, LOC643923, ORAI1, TEN1-CDK3, KLHL30, MIR1281, CLSTN2, AOPEP, RSPH6A, RAD9A, BPNT2, ETV1, IRAK2, BNIP3,
CFAP43, COMT, RBM12B, C4orf46, GIPC3, CYB5R2, CASK, APC, GOSR2, SPTA1, ESS2, C19orf73, FLJ36777, IPO8, TAOK3, KAT2A, MROH6, EMX1, MSL2, POP7, TIGD1, CDC14B, SRGN, VPS35L, SSBP1,
MIR3663, PTPRM, SHC2, DZIP3, DCLRE1A, GCHFR, OSBPL7, PDE1B, GABBR2, RECQL4, SLC35E1, SNORA80B, ABL1, C5orf15, STRIP1, CHRNA5, RND2, FKRP, TMEM259, SLC25A43, AICDA, CYB5R3, DNM2, RPRM, DNAJB9,
KLF6, NKIRAS2, NXPH3, RBBP4, ITCH, NT5C, STK10, HCFC1R1, ARHGEF39, HEATR5A, SLC7A5, FCF1, CPNE3, CLBA1, LOC100288181, CUTA, RANBP6, MSH2, FOXRED2, FAM81B, FRRS1, MANSC1, LOC100507557, MIR4761, PIGC,
NOP14, PABPC1L, JAK1, CLTC, KRT18, ALMS1, PIP4K2B, AARS2, TFRC, TMEM79, ACTL10, RUSF1, MTMR12, SLC27A4, RRAD, LRPAP1, CCDC7, COMP, PHC3, ITGA2B, NDUFS4, GALNT2, PRPF6, KDF1, METTL18,
HOXA2, EIF1AX, PHIP, TMEM151B, AP3B2, C21orf58, PHF23, GORASP1, CLTCL1, PSKH1, RAB27A, TMEM120B, FANCD2OS, GPCPD1, BTBD18, RBM3, LOC440028, DTD1, SLC7A5P2, CDR2L, SNORD78, MFGE8, CYCS, ADSL, SORBS1,
KLF16, ERBB3, IDH3G, DIXDC1, TMEM160, UQCC5, HMOX2, MICU2, NOL6, DENND4A, NME3, TIMM44, LGALS3, SPHK1, RNASE1, MGC72080, KCNK1, BCRP2, SBDS, BRPF1, ETF1, PSMD10, PNPLA8, CCNB1, RAB22A,
NGFR, MECOM, SDHAF1, RGS17, C1QL1, MSRA, ENPP1, PTHLH, L3MBTL3, ENTPD4, RGS5, PALD1, F2R, C20orf203, RAPGEFL1, RCCD1, GYPC, ARMH3, TMEM38A, ACAD11, IL17RB, BCLAF1, IDI1, SLC35B3, CHCHD10,
ASPNAT, DSEL, ETV4, HOXB2, SLC35A5, PRR29, CCDC9B, RHBDD1, ANKRD17, GAA, BLOC1S1-RDH5, CADPS2, NSUN4, ADAM9, CNTNAP1, COPS2, CEP104, GNPDA1, MRFAP1L1, COA7, TAOK2, PAK2, RPGRIP1L, CDK1, TEDC2,
ACVR1C, CIP2A, SORD, ARRDC2, CYP46A1, CYB561D2, TBC1D10A, RPL22L1, C1orf74, ST6GALNAC6, GABRQ, NACA, PINX1, LARP1B, NDUFA8, MYCBP2, RPL15, MTA2, KCNK12, AK9, IFNGR1, PTGER3, ELL, CD69, NUCKS1,
SNORA24, SH3BP1, POLR2E, CXCL16, SURF6, C1orf116, GPC2, SBK3, PRKAB1, HENMT1, RRM1, RPL7A, RPL34, BLZF1, ARHGAP45, CETN4P, FXR1, IL6ST, ERMAP, SIRAL1, FNBP4, SPATC1L, FNDC3B, LOXL3, PLAAT1,
ADM2, CHST12, SCMH1, RBM42, RPL37, NFRKB, KICS2, CSTF2, PPP4R3A, PRPF8, CREB3L4, SNCG, MGARP, SPRR2B, ANKFY1, NUDT15, EHF, FBXL19, GPT2, CEP57L1, SLC71A2, SPAG6, SURF4, CLASP2, IPO11,
TMEM181, DERL3, IFITM1, SLC35C1, DCAF16, GNA12, MESTIT1, CATSPERQ, FGGY, THRB, SETDB1, PPAN, NUDC, HSF4, ANKRD16, PRDM10, GEMIN4, NABP1, DUSP23, AGTPBP1, NRP2, HEMK2, RGP1, DERL1, KCNK5,
SLMO2-ATP5E, ATP5PO, CLIP3, PDLIM5, TEX2, SLC46A3, RUBCN, BABAM2, FKBP8, RPN1, LRRC58, BAZ2A, AMACR, MATN2, LRBA, CDK17, DUSP9, ARHGEF25, PDF, NDRG1, DGLUCY, SLC10A3, MMADHC, TBC1D22B, GNAQ,
ADRA2B, HERC4, CCDC150, SARS2, SERHL2, CDCA8, HDDC2, MARF1, BTG1, STAP2, SRPK2, GPS2, AFF1, SLC38A6, MAN2B1, AMH, MEAF6, GTF2IRD1, AGO3, ATF7IP2, KMT2A, TFIP11, PELI2, C1orf21, NUDT1,
CLDN6, GSTZ1, METAP2, ATP7B, LOC646626, HNRNPUL2, PDCD11, GULP1, CMC2, SRP9, NRARP, KDM4D, GGT7, NOX5, ABHD1, ISG20, HMGCR, LOC646762, DDIT3, MYO15B, MTF2, HPD, HNRNPA0, TMED4, CNN2,
BANP, SCRIB, LTV1, MESP2, CTXN1, NDEL1, MIR3928, C1QL4, ARHGAP10, RALBP1, KIT, PNPLA2, ATP5MG, SNORD54, LOC100132215, RUSC1, MRPS11, MGST2, PARP9, HOMEZ, MMAB, KCNH3, PGM2L1, SPN, NAA20,
ANKRD12, MIR181A2HG, MCM7, SPATS2L, PRKCG, PUS7, TCF21, L3MBTL2, CAMSAP2, PIGY, PDAP1, CNOT2, LINC01963, PDE4A, ANK1, MIR124-3, RBM15B, TCF7L1, PSTK, MIR4749, SNHG32, CNOT8, LRRC75A, C6orf62, MICALL2,
MRPS25, CTSZ, CRNDE, SZRD1, KLHL11, MAP3K9, ATG4C, SLX4, FBXO4, SPAG4, CCDC102B, H2AC4, PRSS8, GPR37L1, CDH24, PYCR1, DLG5, GHITM, SLC52A2, SAMD4A, MTDH, CNPY4, KBTBD11, MTA1, MPHOSPH10,
KRI1, BORCS8, MMP19, KCNJ6, CAMK1, RIPOR3, NECAP1, PMPCB, SPPL2A, CROT, PLOD3, ST13, MRPS31, OGG1, PLEKHM1P1, TKT, ANKRD27, GPR137C, GTF2F2, NUP43, FIS1, EFHB, MTMR9LP, SNX10, KRT79,
MIR425, NMI, DNAJC6, SNORD36A, MRPL14, E2F2, CHD9, ATG10, SBNO2, BLOC1S5-TXNDC5, FNTA, STK32C, KCTD5, THOC1, MBOAT2, PWP1, EEF1A2, NOP16, MND1, SGSM1, MBD4, TET2, LOC100506804, RTN4RL1, CACNB1,
HLTF, CHTF18, REL, NUBP2, HNRNPH3, FIMP1, NT5C2, SMPD1, TADA1, ITSN2, RELN, CAMK1D, SNORD27, SRSF8, OSGIN1, AASDH, FABP5P3, MED17, REV1, KIAA1143, CFL2, PEMT, PRMT2IP, SLC50A1, TBC1D15,
PARP3, FANCF, SAMD11, ACO2, ZBED11, E2F6, RPPH1, DPH1, SRPK1, CAPRIN2, TCF3, STT3B, IFT81, NUP210L, TAL1, SLC26A8, MIR933, OAZ1, APOBR, FST, GPKOW, PSMD2, C1orf159, MYBPHL, HSDL1,
ANAPC16, CLN8, LYST, TADA2A, IGF2BP3, DUSP19, PPP2R5D, NEMP2, PKN3, SLBP, ARL5A, POLR2J4, ANO6, ACADSB, PTGDR2, RIPOR1, DCUN1D3, ICAM1, DPCD, GBGT1, HMGB3, PSEN2, ST3GAL5, SLC27A1, ASPHD2,
CRCP, RPL24, ANKIB1, DNAAF6, CYB5D1, FAM171A1, HCG18, ATXN7, CHST10, KCTD18, NCOA6, PHTF2, RBM45, SNRPE, SGPP1, SEMA3C, KDM6A, PTPRN, CDC42BPB, GGH, PPP6R3, CCNDBP1, C18orf54, HDAC11, TMED7,
NAPB, GMPPA, MCRS1, NEDD4L, IER5, AGTRAP, CEP89, RNF138, SLC25A37, SLC39A8, STAG3L4, TAB2, AMER1, CFAP36, AP1AR, NOC4L, SF3A2, EIF2AK4, MTMR8, MIR1914, MBD1, ANKRD13A, AMOTL2, BLTP2, SLC45A2,
CHCHD6, EBP, LNPK, LYPD6, RAB40C, ROCK1, CTNNAL1, E2F1, NBR1, PRKAR2B, MSN, CTTNBP2NL, EIF3K, RAB33A, RPS15, CDC14A, SPRY1, MAP1S, SUPT7L, NQO2, RCC1, PTCD3, SELENON, GYG1, KLHL29,
SDCCAG8, BBS1, LOC100132891, C9orf72, RBFA, CCNH, CDC42BPA, AGPAT1, TMEM86A, NSDHL, COG6, SWSAP1, LTO1, POLE2, TECR, EHD1, RBIS, MIR939, RBM15, ARFGEF3, TMEM175, MAP6, CAMKK1, ANKRD39, LOC100131496,
OSBP2, POLR2C, LINC00235, MYCBP, CACUL1, BCL9L, GUSBP1, BTG3, FLOT2, RASSF3, ATP5ME, TMEM230, SSH2, RNU6ATAC, MAN1B1, ATF1, TBCCD1, POLD1, MBTPS2, CASKIN1, PPP1R7, FCGRT, ASB6, CCSER2, DAPK3,
CYB5R1, PNPLA4, PABPC4L, SNORA3B, ARHGEF17, DNAJC21, LOC100507373, MRPL53, PKNOX2, METTL9, RNF168, ADAM30, ARHGDIA, CCDC107, JUN, INHA, RHOQ, CENPK, DOCK6, MIB1, SLC25A40, DTWD2, RSRP1, EHD3, FAM124B,
CCDC171, LOC399815, SDHB, STC2, RAB4A, EPB41L4B, DDX6, FAM111A, AGRN, DVL3, ARRB1, PORCN, PRPSAP1, DGKD, ACVR2B, MEX3D, HSDL2, MYNN, IPO9, FBXL2, CSNK1G2, SETD6, CMSS1, DDX3X, TBCEL,
CAPRIN1, SNORD26, BAGE2, CYS1, CCDC28A, MIR632, DIRAS1, CNPY2, PRDM10-DT, IRF7, NUFIP2, F3, TMEM205, SNORD61, AAR2, ARHGAP29, SWT1, AIF1L, PLCD1, RNF145, MIR4492, ARPC2, CCDC42, ITPKC, SNORA64,
DSCAML1, CACNB3, DCPH1, PTENP1, ITGB5, STXBP5, RPL26L1, SNORD34, AKAP12, SFXN1, BIRC3, SLAIN1, DNAJC17, MIR335, SLC25A32, TBC1D32, NUCB1, SPRED1, PLOD2, EPM2A, JUP, GP6, CBX5, TAPT1, NUF2,
ADORA2B, EMC4, HOXC6, ACSL6, CBFA2T3, TMEM256, PYCR3, PKP2, FBXO33, MPV17L2, RHEB, SP1, RYR1, GAD1, NBAS, PTPDC1, MLH3, NIPAL1, TMCO1, NOL11, SAT2, TBCE, NUDT9, PECR, GALNT14,
RNF216, TMEM60, MSL1, PDHX, ANP32A, SNRNP48, KIAA2013, SYVN1, PPP4R1L, LOC645513, PAX6-AS1, IFI27L1, MYSM1, RAB43, CARD8-AS1, RARG, RASGRP4, LOXHD1, DCTN1, FGFBP3, MIR671, BTBD7, TGIF2-RAB5IF, MESP1, SHISA4,
PPCDC, DNAJC3, LENG1, NDUFB6, ELF1, PLBD1, GLOD4, TDP2, MIR3153, SNORA70, DNAJC27-AS1, TMEM253, SEC22A, TAF1D, RFESD, PJA2, SLMAP, KLC3, RWDD4, ADGRF3, RABGEF1, ALKAL2, INF2, EARS2, SLC25A1,
ARIH2, CHKA, TMEM43, SERTAD2, PARPBP, CBX8, MIR3191, FPR3, P2RY1, EXD1, SNORD58C, FHIP2A, DNA2, RRM2B, LANCL2, SLC12A7, SLC5A3, CAPZB, RRS1, S100A11, GARRE1, GRK3, CPTP, MMRN2, HJURP,
PIGO, FAM53B, PKN2, PPP1R2, MIR638, TBR1, GADD45B, CDK20, GAPDH, PTPN2, ENY2, DENND1A, BCOR, SNTB2, SHKBP1, NIPSNAP3B, ART5, SNAP25, REST, PIK3IP1, JAG2, ORC4, SINHCAF, PMS1, ASXL1,
FARS2, POLM, KDSR, ITPRID2, SLC40A1, SEPHS1, LSM6, CALML4, SYT10, PRDX3, TEX22, CAV1, LOC113230, MLX, FKBP2, LOC100506207, DDI2, H1-2, SYT3, CTDSP2, FANCI, ALG11, KREMEN1, PCNX2, SLC12A5,
ADM5, OPA1, NT5DC1, GNL2, SPECC1, SEC61A1, ERCC6L2, SCARF2, PGM2, EFCAB14, AQP10, EXOSC1, FEZ1, ANKRD13B, NET1, ARFGAP3, CDCA5, LKAAEAR1, SH3GL1, RGS2, SYTL2, FLJ33534, ALPL, LBR, CEP350,
PCBP4, LOC339874, TBC1D13, PLD6, GTF2F1, IRF2BPL, SNORD36C, SLC25A17, PLAU, PPP1R12A, CTSV, TIMM8B, RPA2, FDPS, SYCE2, LIAS, ELAVL3, NDUFS3, LINC00028, PDCD6IP, NMRAL1, SLC39A6, MIR146B, MAP3K1, GNPAT,
FTSJ3, LAMP3, MRPS14, RBM20, GRK5, MED23, ODAD1, LCP1, SLC45A3, EFCAB11, LPXN, PITX3, TFE3, RNF216P1, SMURF2, SAP30L, S1PR1, PFKP, PCK1, LRCH3, SMCO1, NKAPP1, IFT140, RXRA, CFAP53,
EPC2, MIR4736, PCOTH, TMEM109, EYA1, MYL12A, STK26, EZR, SLC4A1AP, CCND3, RELCH, COIL, NCDN, CKAP2L, HDIP1, SNORA6, IPMK, KANSL2, PPWD1, FKBP1B, CORO1C, EXOC5, MIR647, HAUS1, S1PR4,
TMEM65, CHRNB4, STMN3, QRFP, GPN3, DOP1A, IFFO2, EIF4G3, CNBP, PRPS2, COPE, SERTAD4, PARD3, ARL6IP1, BRAP, GTSE1, METTL2B, MYO5A, GNG7, RNF38, KLF13, ST3GAL1, NFYB, KIAA0319, DDX42,
SCO2, MYO19, ESYT2, KCTD3, PSAP, FCHSD2, SMIM29, MFAP3L, ERO1A, TAF10, MCCC2, MIR21, DRG2, FMNL2, RRP7A, ASF1A, PPFIA1, MIR661, TMEM221, ABTB1, THAP8, GAL, TCF7L2, DACT1, KLHL22,
PSMB1, HDLBP, SLIRP-OT1, CASS4, LRRC8D, SLC68A1, TMED10, PPARA, MPDU1, NDUFAF8, ASPSCR1, MGAT3, PCNX1, CPZ, RBM7, LINC00273, PABPC1, TIGAR, ARAP1, RAB30, MIR4453, SFMBT2, CDC27, C5orf22, SENP6,
COL9A2, ALDH1A2, ARAF, FASN, PRPH, NUDT13, MIR4710, B4GALT3, LSM11, ATP5F1D, DOCK8, SHOC2, MRPL51, SCAMP3, DDN, HPCA, HOXC10, ACOX3, SHLD2, RNASEK, SPRY4, NOD1, RCC2, CNNM4, PRELID1,
CEP57, PIMREG, FBXO10, GCC2, PRKAB2, KHDC1, DIPK2A, KIAA0753, GRPEL2, NDUFAF5, SMCR8, H4C5, SAMD1, MIR4766, SMAD9, GUCD1, CRIPT, RCAN3AS, ATE1, EME1, CENPT, PGAP6, COL27A1, MCTP1, FBXO38,
CYB561A3, AGER, ITGB1BP2, SMARCD3, ARC, DUSP1, ASPRV1, CLOCK, NUMA1, SIGMAR1, SH2B1, CCDC157, IQGAP2, THAP7-AS1, ACOT8, DEDD, NOTUM, DMXL1, SCAND2P, FAM131A, KDM1A, MED28, DBT, RNF26, MAIP1,
ELAPOR1, POLR2G, PSMA4, PRELID2, DICER1, IL27, CEP135, GLCCI1, GPAT4, TMEM106B, CCT8, CCDC116, LY75-CD302, SENP5, IGF1, FKBP9, GLYCTK, FRYL, PBK, HNRNPA1L2, KLHL40, LRRCC1, DAZAP1, RPS3A, MTCH1,
MVB12A, FAM174C, KHK, CA14, SETX, MINDY3, IFITM10, BNIP1, SS18L2, SRF, INKA2, SMPD3, RNF182, RALGDS, GPATCH2L, LYSMD2, CYP3A5, ACTR3, COX6B2, FAM13A, MTMR1, ADGRB3, EPOR, ANAPC15, DYNC1I1,
ARV1, TADA3, OR2L13, RNU12, PPP1R35, MAPRE1, MRPL18, NXN, MRPL19, KCTD17, NDUFS7, GLB1, AMPD2, MIR4426, EXOC1, PA2G4, LONP2, NDC80, CALR3, ROGDI, PAXX, SLC36A1, CCT5, B3GNT4, LMBR1L,
PIGX, LUC7L3, MFAP1, TBX15, PRIMPOL, LDHA, ETNK1, SEMA3F, MIR3654, PEX7, ARHGEF15, ATP5MJ, SNRPG, HIRIP3, QSOX1, DCP1A, SLC9A7P1, BBLN, CPNE2, SPATA2L, ITPA, ADGRD1, ACTR5, CXCL3, CNR1,
BORCS5, RPS3, PAM16, EN1, TMED5, LIAT1, SETBP1, SNN, CCR2, DHFR2, GALM, MPC1, TECPR1, NOCT, FBL, SMARCB1, CSRP1, TECPR2, DCLRE1B, GDPD5, KDM4B, LOC256880, MIR3128, PRDM1, SH2D6,
RPS28, BCAP29, MIRLET7BHG, SLC30A7, H2AC1, PTCD2, CTSD, HECW2, SLC18B1, ATF6B, RBPJL, METTL25, MAPKAPK5-AS1, DGCR2, SUSD3, DNAJC12, HUS1, TM7SF3, KLF12, HSP90B1, INTS11, SUGT1P1, SH2D4B, KRCC1, AZIN2,
RPL39, DDX49, EIF4E1B, RUFY3, PRPS1, NFE2L2, DEF6, CNIH2, NAP1L4, L3MBTL1, SEZ6, CLNS1A, CDC40, MECP2, IFIT3, KGD4, CCDC15, NAGLU, SSR3, DMC1, GABRE, CDKAL1, RNF144A, NAGPA, EIF3H,
MDK, SLC37A4, RAB6B, CSK, RRP8, MAFA, SLC35D4, ALKBH5, PPM1L, NDUFB1, CALR, RNF103, EFEMP1, NUDT3, RPUSD1, MAST4, RYK, ARVCF, NME1, POPDC1, DIMT1, RPS5, GCKR, SIK3, MPRIP,
ITGB3BP, ASCC2, MRPL2, TGFA, GPR137, FBLN2, DPF2, PURG, RFTN1, PLEKHN1, LRRC71, RNF31, CLMN, SHFL, NNMT, LACC1, PSD, TENT5C, CACNA1S, DPH3, GNAO1, DAB2, CTNND1, EFNA3, ARFIP1,
CKB, CCDC137, WASHC2C, SLC6A8, NCK1, APOE, MAP3K8, IFT38, GANAB, ADAM17, SC5D, MOCS1, LOC100289361, SEPTIN7P9, NICN1, HDAC2, LINC00239, EPC1, SCAMP2, FLNB, PALM3, AKR1B1, PRP4K, GSTO2, SCARNA17,
PDHA1, RBBP9, APPL1, NDUFA1, LDAH, LRRC25, H2AC8, TMEM63A, ABI2, RHOG, FAH, JAG1, HEXIM1, TBX3, FBXO34, SEL1L3, KHDRBS1, LNX1, NRADDP, LOC151174, RPL31, OTUD1, PGBD3, POLR2B, SND1-IT1,
SNORA56, KATNIP, HAPSTR1, DENND11, SNX17, BRD3OS, NFKBIA, RRAGB, MEPCE, NENF, MIR3913-1, SLC4A4, ACAD8, CYC1, CEBPA, NSMCE4A, EOGT, MISO1, DHDDS, PPM1B, FRMPD1, IGFBP6, PLCB2, STON2, SLC5A6,
MRM2, APIP, RAB28, RAP2C, PALS1, TMEM169, FGFR1, LOC257396, LRIG2, MUL1, EPB42, HSPA13, HSD3B7, COBL, BOD1L1, ADGRA2, VSIR, RNGTT, MAT2A, HDGF, MOGAT1, PPP1R13L, LPCAT2, ABCA17P, MRPL38,
CITED2, QNG1, MSI2, POLR2F, DHDH, CIAPIN1, KRT3, NR1D1, FAM24B, ALX4, NSUN5, LOC100499484, NATD1, RAD51AP1, PDGFA, CDC42BPG, PRELID3B, WASHC2A, RAD17, ADGRB2, CCDC17, SIAH2, NAA15, LPGAT1, CLCN2,
STARD5, BRD7, HMG20A, STAT2, SEC63, MAP3K14, MDP1, RPS6KC1, DNAAF9, CYP11A1, ILDR2, PIGK, ADGRG7, FAM91A1, RAP1GDS1, SPATA4, COX7A2, M6PR, MEIOB, GRAMD2A, ASAP1, GGA1, MUS81, ST6GALNAC4, MMD,
C14orf180, MIR3188, KDM1B, RNF34, SEPTIN5, CEP250, BTBD3, NOC2L, IKZF1, INTS6L, MYL12B, DHX33, RAB3D, MIR612, DDIT4, KIRREL2, SMDT1, EMID1, IQCB1, SNORA26, PEX26, SURF1, CTU1, STRA13, SMAD7,
HACE1, TMEM51-AS1, MYH9, SETD1A, TMEM237, PANX1, GNB4, MRPL39, KCTD6, FSD1L, MIR4716, CSNK1D, ARRDC1-AS1, MKRN1, SACK1H, RNF149, ELL3, MIR4757, PLXND1, STAG1, SNHG28, DLEC1, STARD3, SEC23A, SNX2,
ITGB3, ACTL6B, EXTL3, RRP7BP, CHMP6, LILRA2, PCDHAC1, CENPU, BNIP3L, IGF2BP2, FBXO48, SLC16A13, H2AC25, IPO7, ERG28, GPRC5C, PXMP4, DPEP3, NAB2, BEND3, TMEM256-PLSCR3, PATZ1, PRPF40B, PRAF2, PJVK,
RASSF6, CCDC6, RPS6, STARD4, SMIM11, SNORD49A, AXIN2, BMS1P4, PPIL2, PCGF2, NDRG2, ETNK2, G6PD, BFAR, RSF1, SNORD18A, MIR1234, BTBD1, SLC45A1, MAPK3, RNF2, SLC25A53, NSUN3, TMT1A, PILRB,
CDT1, HEXB, AHCTF1, EIF2AK2, CCDC85B, KRTCAP3, ENDOV, OST4, KLF2, EML6, SPOCK1, RPP40, ORC1, NDUFAF3, NR3C2, EFEMP2, FBXW9, ATF7, HPS4, RNF40, LIPC, MIR33A, MAGI3, CLDND2, ACTR8,
TCF15, KLF7, CLDN14, FANK1, ATAD2B, CIAO2B, ODAD3, DCAF10, GBA2, MAGED2, NSUN6, MAT2B, ANKRD49, RAD54L, SNX13, NUDT22, CDC73, CTC1, GTPBP2, DMWD, PEA15, OMA1, PEAK3, NAP1L5, PSMB2,
CCNO, LTN1, AAMDC, VCF2, NFYA, COX6A1, TM9SF1, MARVELD2, CNOT3, CYLD, NCAPH2, GET4, LMLN, CENPP, ABITRAM, PSTPIP2, GTF2H1, SLC35F6, PLXNB2, SIGLEC6, PPM1F, NEIL1, AP1G1, AGPAT5, ATP6V0E1,
FOXC1, LUC7L2, ANG, OSMR, GATA1, PPFIBP2, NEIL2, ELK1, SSB, PLK1, SNX16, HBM, MRTO4, SELENOP, LTK, MIR423, CAND1, MTMR9, NGLY1, DPP3, MREG, MOB2, NAA40, NAXE, RAC3,
ABCB8, ADH5, PITPNC1, CSTPP1, MIR1470, LOC100507462, SF1, PARP6, RBM34, MIR193A, LOC100272217, ANKRD2, NCKAP1, GPR85, SPO11, MIRLET7D, CSTF2T, REPS2, BBS7, AGPAT4, ERVK13-1, AKAP1, SLC67A2, COASY, SMPD2,
SPAG5, LATS1, GLYR1, FGFRL1, POC1B, TAF9, GALNS, MORN1, MRPL42, GUSBP4, KIAA0319L, DTWD1, BACE2, GEMIN8P4, MPHOSPH6, LGALS8-AS1, SLC30A9, MRTFB, DNAJB4, NFATC3, MGST1, ALG9, CKAP2, SDCBP, MIR182,
SRD5A1, HARS1, ISY1-RAB43, NICOL1, DEK, COLEC12, KRTAP10-6, CDV3, MRM1, RPS2, TIMM50, PRAME, SRGAP1, EFNB1, RGS19, PINK1, SLC22A23, RABEPK, MRPS27, MAP2K7, FBXL13, KNSTRN, HPS1, DIP2A, CENPV,
FUBP3, RAD21L1, B3GNT1, NPTN, LOC440700, RGS16, PDS5A, GRK2, HSD17B7, STIMATE-MUSTN1, CSPP1, NADSYN1, GUF1, ATG14, CHST2, CHRNG, SCAF11, MDM4, BRD1, CRY2, DENND3, CRABP2, REPS1, KLF3, SYNGR1,
SLC29A1, FAM47E, MBLAC2, ALDH4A1, FSAF1, SCAMP5, PTGES3, CD320, FSCN1, MPP3, RFT1, NXPH1, PSMD1, PGAP1, EPRS1, MFSD2B, LAMP2, LIN28B, MYBL1, CTNNBL1, PDK3, PACSIN2, SUPT3H, STK17B, MST1P2,
DLG1, HDAC5, PAQR4, PANK3, PDZD8, AKAP5, ENAH, IREB2, RENBP, RBM43, RAC2, HAPLN3, FAM161A, ARNT, SLC2A12, FA2H, MORN4, MTHFD1, PSMB3, RGCC, RALGAPA1, CNOT6, COA4, NCLN, TBX1,
SDHAP3, C11orf58, PTGS1, HSPBAP1, EBF4, SPPL2B, SNCB, INPP5D, PDE5A, RGL2, ARFGEF1, PHF12, SLC24A2, MSANTD2, ACYP2, NUP160, CCNI2, NSMCE3, CDKN1C, BRCC3, ASB1, FADD, RCSD1, RB1, CENPF,
SH3BP2, PGBD1, COX5A, B3GNT8, ALG5, PRPF31, MICU3, MIR4472-2, BANF1, CCNI, RNF185, SLC30A5, DPP9, SH3RF1, TFB1M, HEATR5B, SPPL3, S1PR2, NR1H2, ABCA11P, KRABD3, KLF9, SALL3, MRPS12, PMS2,
JMJD1C, TBC1D17, CEP20, CHD1, PHLDA1, KASH5, FZD1, ITGB8, LOC100507564, CLCF1, CREB3L3, DMRTC2, GFRA3, COA5, PCMT1, AKAP17A, FARP1, MTOR, DHX9, AP3D1, RPS14, CENPQ, NOP9
